GOBP_NEGATIVE_REGULATION_OF_STRIATED_MUSCLE_CELL_APOPTOTIC_PROCESS
Homo sapiens, MSigDB 2026.2.Hs, GO biological process

negative regulation of striated muscle cell apoptotic process

Exact source: GO:0010664

Members (35):
NFE2L2 GPR35 HAND2 MIR133A1 MIR24-1 MIR30E NKX2-5 NACA MIR199A1 BMP7 NOTCH1 NUPR1 AMBRA1 MIR20A HSP90AA1 PDPK1 PPP1R10 MIR19A MIR145 NRG1 GATA4 CFLAR BAG3 SIRT5 MIR21
MIR19B1 ADRB2 NOL3 MDK ATP5IF1 SIRT4 JAK2 MIR106B HSPB6 PAX8
